Organism: Homo sapiens
Source: ChEA3 tissue library, all tissues
Content: genes co-expressed with the factor in samples of this tissue

Co-expressed genes (300):
MPP3, DCC, ISLR2, SLC17A6, PPP1R17, LHX5, SLC6A2, GNG8, CNIH2, MAP6, DDAH2, TUBA1A, EOMES, LHX2, DOK4, FEZF1, KLC1, CARMIL3, CTD-2651B20.2, STMN2, MYCN, AC017078.1, CELF5, ELAVL4, LEMD1,
UPF3AP3, RP5-878I13.1, TUBB3, KIF5C, PCBP4, BAALC, PCDHA13, CTA-276O3.4, NICOL1, GAP43, CTB-95B16.1, CHRNA3, H3P6, MAP1B, CELF3, INA, DNER, MTCO2P2, TMEM169, ENO2, ATCAY, KLHDC8B, TEX29, RP11-490D19.8, NHLH1,
ELFN1, SVBP, AC133141.1, ZNF319, ZNF248, CRMP1, AC016727.3, RELN, DPYSL5, RP4-758J24.4, SANBR, GDAP1L1, TAGLN3, JPT1, IGFBPL1, SCRT1, EIF1P5, FIMP1, UCHL1, MICOS10P2, SLIT1, RP11-7F18.1, NACAD, RSPO3, RP11-841C19.1,
RTP1, OAZ2, AC012671.2, UNCX, RP11-83J16.3, UBE2E3, SERP2, KRT18P6, PCDHGB2, TTC9B, GNAZ, DPYSL4, ZNF48, AC079767.3, RP11-232D9.1, AL132640.1, AC017080.1, NOVA1, RP11-302F12.1, COX7B, ZFHX4, WSB1, CDKN1C, KCNN1, GPR149,
GPC2, RIIAD1, CHD7, RP4-740C4.5, BARHL2, RPS24P16, HAND2, CTC-505O3.1, SPAG11B, TRH, PHOX2A, H3-3A, CFAP298, COX7BP1, RPS24P17, PHF21B, RP11-325O24.5, TUBB2A, GAL3ST4, ARHGAP33, MAB21L1, HSPE1P26, TUBB2B, RP11-325E5.4, CCDC112,
CDK20, TBR1, C1orf53, GPR153, CHCHD6, CTD-3105H18.5, MEX3A, HSDL1, MYT1, CHST8, AC011753.6, EEF1B2P5, MTND3P25, NDUFB8, MSANTD3-TMEFF1, RP11-452K20.1, STMN3, ELAVL2, REM2, UBA52P7, CTNNA2, STK33P1, NARF, BNIP3, DIO3,
NKAIN4, TIMM44, ZNF738, RP1-52D1.1, GDF11, RTN1, BLCAP, ZCCHC12, TMEM8B, SYT5, RPL7AP10, ELAVL3, RCN2, TENM4, GNG3, CHRNB2, RIMS2, RUFY3, PRPH, DLL3, SINHCAFP3, GDAP1, DENND6B, KRABD5, KDM5B,
FNDC5, VN1R76P, EPHB2, AC083863.5, NAV1, PREP, ARHGEF26, SLC4A8, H3P44, RP11-618K16.4, APC2, PLCH1, KHDRBS3, RIMKLA, DBH, GPR176, ADCY2, RAB11FIP2, PHF14, TUSC3, RPL17P25, DMRTC1, FXYD6, STMN4, APLP1,
CTD-2270N23.1, STRA6, RP11-8P13.1, RPL35P6, PAK3, CCT5P2, RP11-447H19.1, ZFTA, GNG4, RP11-472B18.1, SSBP3, AC073657.1, PRDX2, ZIC4, AC092933.3, MLLT11, ARHGEF9, AC004129.9, RP4-535B20.2, RP11-356O24.1, RP11-269M20.1, MVB12A, MAGEF1, TCAF1, GID4,
AC019084.7, CHODL, DCTN2, NDN, RPL3P13, SYNGR3, RPS15AP38, TP53I11, FDPSP1, RP11-429A20.2, KLHDC8A, EPHB1, FAM241B, CFAP36, BRINP2, RTL8C, H3C9P, RPS16P8, NIPSNAP1, ZNF833P, CACFD1, GNG2, DCTN3, KIF3C, HYAL4,
RBP1, MAP2, GRM8, RP11-211A18.1, DRC5, KCNT2, MED19, ELMOD2, RP11-34P1.2, SHD, MAST1, INSM1, RP11-451F14.1, GPR6, RPSAP24, ZNF618, TCP10L, CASTOR3P, RPL17P37, FSD1L, CCDC184, SIX3, LNPK, RPL9P2, PPP1R1A,
RPL7P2, IGSF21, RP11-93K22.1, ZNF197, CACNB3, ATP5PBP3, CCSER1, CACNA2D1, RD3, KIF26A, TLX2, TUBAP2, MYO16, PRSS33, RP11-1029F8.1, AC069154.4, TMEM163, RP11-474D14.2, DTX3, CNTN2, KIF21A, TRIM36, TMEM35A, AF277315.13, CTD-2562G15.2

Transcription factor: INSM2 (INSM transcriptional repressor 2)
